Organism: Homo sapiens
Source: HGNC gene groups

Members (2):
- MIR138-1
- MIR138-2

Gene group: MicroRNA MIR138 family (MIR138)
miR-138 is a family of microRNA precursors found in animals, including humans. MicroRNAs are typically transcribed as ~70 nucleotide precursors and subsequently processed by the Dicer enzyme to give a ~22 nucleotide product. The excised region or, mature product, of the miR-138 precursor is the microRNA mir-138. miR-138 has been used as an example of the post-transcriptional regulation of miRNA, due to the finding that while the precursor is expressed ubiquitously, the mature product is found only in specific cell types. References: PMID:27183959, PMID:24211202.
Identifier: HGNC group 1758
Parent terms: subgroup of MicroRNAs (MIR)
